lamellar body
Homo sapiens, Harmonizome dataset GO Cellular Component Annotations 2023

A membrane-bounded organelle, specialized for the storage and secretion of various substances (surfactant phospholipids, glycoproteins and acid phosphates) which are arranged in the form of tightly packed, concentric, membrane sheets or lamellae. Has some similar properties to, but is distinct from, a lysosome. (Gene Ontology, GO_0042599)

Link: http://amigo.geneontology.org/amigo/term/GO:0042599
Set type: cellular component
Association: gene-cellular component associations from curated gene annotations
Measurement: association by literature curation

Genes (14):
SFTA3 SPINK5 SFTPC NAPSA SFTPB KLK7 SFTPA1 ABCA12 ABCA3 KLK5 CKAP4 SFTPA2 KRTDAP CTSH
